regulation of short-term neuronal synaptic plasticity (GO:0048172)
Rattus norvegicus, miEAA, GO Annotations indirect mature

microRNAs (6):
rno-let-7d-5p rno-miR-10b-5p rno-miR-124-3p rno-miR-134-5p rno-miR-206-3p rno-miR-376b-5p
